# rhombomere morphogenesis

Organism: Mus musculus
Source: Gene Ontology annotations
Aspect: biological process
Evidence codes: ISO sequence orthology

The process in which the anatomical structure of the rhombomere is generated and organized. Rhombomeres are transverse segments of the developing rhombencephalon. Rhombomeres are lineage restricted, express different genes from one another, and adopt different developmental fates.

Genes annotated directly (1):
- Pax6 (paired box 6): involved in, ISO

Further genes annotated to more specific terms (2):
Egr2, Hoxa2

Identifier: GO:0021593
Parent terms: is a anatomical structure morphogenesis; part of rhombomere development
Child terms with annotated genes: rhombomere formation (1); rhombomere structural organization (1); rhombomere 3 morphogenesis (2); rhombomere 5 morphogenesis (1)
